Set: 12747878-Table3
Species: Homo sapiens
Database: Harmonizome dataset GeneSigDB Published Gene Signatures
Study: PMID:12747878
Link: http://genesigdb.org/genesigdb/signaturedetail.jsp?signatureId=12747878-Table3
Set type: PubMedID
Association: gene-PubMedID associations by PubMedID of publication reporting gene signature
Measurement: association by data aggregation

Genes (141):
AANAT ABO ACR AIP ALAS2 ALDH3B1 ALPG AP2A2 APBA3 ARHGDIA ARR3 ASIC2 ATP10B ATP4A CAPN15 CCNF CDH4 CDKN2D CERS1 CGB7 CHKA CHRNB4 CIMIP4 CLASP1 CNTN2
CPNE6 CSF1 CTSF CXCR1 CYP2A13 CYP4F12 DENND2B DMBT1 DPT DUSP8 DXO E2F4 EFNA3 EIF2AK2 ELAVL2 ELF4 EPOR ERCC4 ESD FAIM2 FAM50A FBLN1 FCN3 FOLR1 FOXG1
FURIN G6PD GABBR1 GALNS GEMIN4 GH1 GIPR GPR15 GPR161 GPR35 GREM1 GRM2 H6PD HLA-DOA IDS IGHMBP2 IGSF9B ITGAV JAG1 JAK3 KCNAB1 KLK13 KRT13 KRT33A KRT33B
KRT4 LARP1 LIG1 LTK MAG MANF MAPK8IP1 MAPKAPK2 MC2R MEFV MPZ MST1 MTHFR MUC3A MUC4 MVK MYCLP1 NUDT3 ODF1 ONECUT3 OPRL1 PAX8 PCSK7 PCYT2 PDPK1
PHYHIP PIGR PLEKHM2 POLA2 PPP2R5E PRPF31 PSMA7 PSMB10 PSMD13 PTPRD PVR RAD54L2 RAP1GAP RBPMS RHCE RING1 RNASEH2A RPH3A RRP12 RUBCN SGSH SLC13A2 SLC22A6 SLC6A7 SLC7A4
SPTB SRM SSX4B STX10 SYN1 TBCB TBCD TBXA2R TFAP2A TLN1 TM4SF5 TNFRSF13B TROAP UBE3B USP5 ZNF76
